Organism: Mus musculus
Source: NCI-Nature Pathway Interaction Database, Enrichment Map gene sets
Note: members projected from human orthologs

Genes (46):
Usp7, Bcl6, Bcl2l11, Ran, Csnk1d, Fasl, Gadd45a, Foxo1, Ywhab, Mapk9, Ralb, G6pc1, Csnk1g2, Mst1, Foxo4, Crebbp, Ikbkb, Skp2, Ep300, Mapk8, Cat, Foxo3, Sfn, Ywhag, Kat2b,
Csnk1a1, Sirt1, Rala, Csnk1g3, Akt1, Csnk1e, Ctnnb1, Rbl2, Cdkn1b, Ywhae, Sgk1, Sod2, Mapk10, Zfand5, Csnk1g1, Cdk2, Plk1, Ywhah, Ywhaz, Chuk, Fbxo32

Pathway: FoxO family signaling
